Relations of Saccharomyces cerevisiae CWC15 in curated interaction databases, through Pathway Commons

CWC15 interacts with NAB2 (BioGRID) [PMID 19840948]; PRP19 (IntAct/BioGRID) [PMID 11884590]; SSA1 (BioGRID) [PMID 26217697].
CWC15 is in a complex with BUD13 (IntAct) [PMID 14681455, 23742842]; BUD31 (IntAct) [PMID 14681455, 23742842]; CDC40 (IntAct) [PMID 14681455, 23742842]; CWC22 (IntAct) [PMID 14681455, 23742842]; CWC25 (IntAct) [PMID 14681455, 23742842]; CWC27 (IntAct) [PMID 14681455, 23742842]; ECM2 (IntAct) [PMID 14681455, 23742842]; ISY1 (IntAct) [PMID 14681455, 23742842]; MSL1 (IntAct) [PMID 14681455, 23742842]; PRP19 (IntAct) [PMID 14681455, 23742842]; SLU7 (IntAct) [PMID 14681455, 23742842]; SPP2 (IntAct) [PMID 14681455, 23742842]; SYF2 (IntAct) [PMID 14681455, 23742842].